Transcription factor: PHF21A (PHD finger protein 21A)
Species: Homo sapiens
Database: ChEA3 tissue library, muscle
Content: genes co-expressed with the factor in samples of this tissue

Co-expressed genes (299):
RBPMS, SETD5, DAB1, RUNX1T1, TJP1, CTTNBP2, ATP1B2, SGPP2, ZMYM3, FIGN, MAML3, FGD6, EPB41L3, TBX5, TDRP, NCOA6, ZNF827, ACVR1B, ATXN2, ZNF608, EPB41L1, BAZ2A, NUDT4, SALL1, PTPRD,
RBFOX2, MLLT10, ZNF521, ZFP36L1, CACNB2, SPMIP4, TANC2, ZKSCAN8, ZMIZ1, KCNH7, SIN3A, MYOCD, TOX, NOL4L, TET1, SAP130, CXXC4, RSF1, PBX3, PBX1, COX6CP13, DCAKD, NAV2, ZMAT4, EP300,
WAC, RNF38, PPP1R13B, CIMAP3, VWDE, PRICKLE1, PIAS1, SALL2, TTC28, PLAGL2, CBL, SEC61A2, NLGN3, RBPMS2, BCL9, BCORL1, AFF2, TRIM71, RALYL, TRIM24, ARID1A, CBX5, PHC1P1, WASF3, ABI2,
ASXL3, POGZ, ADGRL1, RP11-549A6.1, ZC3H13, LIX1, DNAJC6, TMEM92, PKP2, ZNF609, SCAF4, DPP3P2, NETO1, PDK1, NSD3, FGF18, DENND5B, PRRC2C, DNAJC5G, NREP, MAPK4, SEMA6D, CYFIP2, YLPM1, TCF7L2,
FAM117B, WNK3, KDM5B, ERC1, DSP, NIPBL, ELAPOR2, FBXL7, RYR2, ZNF334, GRIP1, HCN4, GGA2, ITSN1, TNFRSF19, ARHGAP42, EFNB3, ARID3B, RP11-300D11.3, HDAC1P2, DNAH10OS, KIAA1958, USP51, RASSF5, SENP1,
OR5BH1P, DOK6, INTS6L, UBE2H, MACROH2A1, SYNGAP1, KDM3A, RP11-98H4.1, FXYD6, TMEM51, GAPDHP49, MCC, UBXN2B, NR6A1, CADPS, RPS26P21, NSUN7, MEIS2, CTC-260E6.7, SLC6A16, ZNF318, GABBR1, PHC1, TBX20, SPPL3,
RP11-349A22.2, MARK1, ARID2, MID1, DLG3, HIVEP1, ETV6, RAB3IP, WEE1, ROR2, RNMT, WNK1, GATAD2B, RP11-415I12.2, CACNA1C, GDF11, CCDC6, SNAP91, ATP5MFP6, OCLM, VANGL2, KCNIP4, OR7E7P, RP11-98H4.4, DCP1B,
CACNA1D, CDC14B, STRBP, IGF1R, ZC4H2, WASL, PDK3, AC092159.1, DRC2, MTND2P23, HIGD1AP6, SUPT20H, HTR1B, DNAJC19P8, ARHGAP31, BPTF, PDLIM1P4, KIF21A, RP11-556G22.1, RP11-753E22.3, ERC2, DIP2B, WSB1, TP53BP2, SLCO3A1,
CCNI, PROSER1, SAMD4B, AFDN, SRRM1, GNAS, WASF1, RSL24D1P8, FGF9, PHF12, KMT2E, OR13K1P, CORIN, NINL, ADNP, MAN1C1, TMEM200C, AC021876.4, LDB1, ERBB4, TARDBPP2, GSE1, KCNJ5, DAAM1, CARMIL1,
ATP11A, REST, IL17RD, MEX3A, ARSDP1, RP6-149D17.1, ECM1P2, SEC24B, MTA3, MYEF2, SOS1, MTUS2, KMT2A, TECRL, NHSL1, BBS1, ZNF516, CSNK2A2, RNF44, RP11-30B1.1, ZBTB34, LIN7A, BMP2, OR2H2, NOS1AP,
PPFIA2, SLC30A3, GFY, KDM6B, PCDHA3, ODAM, GJA3, PLEKHA5, AC080125.1, ATN1, EFNA4, TSPAN18, ZSWIM5, OR51B3P, ZNF292, PHB1P2, GTF3AP2, WSCD2, SRRM2, UBE4B, PLEKHA8, CSRNP3, KDM6A, PHACTR1, SDK1,
CHD7, PURG, CTD-2583A14.11, MPPED2, ZNF384, SORCS3, ETV1, ISL1, ASXL1, ABLIM1, KIF26B, PROX1, GAB1, UBAP2L, OTOGL, CRTC3, EMSY, PHF21B, CDH10, RP11-726G23.12, LINGO1, EDDM3DP, BRWD3, TSPAN11
